Compound: PD226323
Species: Homo sapiens
Database: Probes & Drugs

Targets (7):
- MEN1 (menin 1): biochemical pActivity 5.15
- CYP2D6 (cytochrome P450 family 2 subfamily D member 6 (gene/pseudogene)): biochemical pActivity 5.5
- NPSR1 (neuropeptide S receptor 1): biochemical pActivity 4.9
- CYP2C9 (cytochrome P450 family 2 subfamily C member 9): biochemical pActivity 6.6
- KMT2A (lysine methyltransferase 2A): biochemical pActivity 5.15
- CYP2C19 (cytochrome P450 family 2 subfamily C member 19): biochemical pActivity 6.05
- MAPT (microtubule associated protein tau): biochemical pActivity 4.65
